intermediate stratum of m2AL
Mus musculus (genes given as human orthologs), Harmonizome dataset Allen Brain Atlas Adult Mouse Brain Tissue Gene Expression Profiles

Set type: tissue
Association: gene-tissue associations by differential expression of gene across tissues
Measurement: gene expression by in situ hybridization

High expression (257):
PPIL4, CECR2, WRN, SPMIP5, BFSP1, NINL, NUP35, WBP2NL, OR51D1, SETX, IFNA4, NEK3, FAM120C, HAUS6, OR8I2, C19orf38, CIP2A, RRAS, ANKRD44, WNT5B, VSIG10L, RLIG1, SUN3, GXYLT1, ATPSCKMT,
TXNDC8, FERMT1, SHROOM4, BNC2, RCE1, RGS9BP, DHX35, MED1, RHBDL2, IDI1, PDCD2L, IL2RA, KIZ, PLCXD3, DPYS, RNF212, ASGR2, PRDX4, RTKN2, TRPV6, WASHC4, ADGRG6, SARS2, PHTF1, IL23A,
CITED1, PEDS1, RNASE12, CCDC17, TCEANC2, PARP10, C1orf185, LY6G6D, INTS3, RHOH, ZNF469, ZNF638, PCCA, DLG5, PRKAG3, PHAF1, ITPR3, LRRC61, ABHD15, COMMD1, SLC16A3, WT1, PCDHGB3, IL38, NR2E1,
ZDHHC12, CFAP184, C3AR1, LYPD6B, ZNF711, MMP27, OR4B1, ABCC1, NPHS1, RPE65, ZNF627, PFN4, ZNF226, APOH, EPHB1, BTNL9, PIGN, CTDSPL, COXFA4L3, CDCA5, CNOT6, TTN, SEMA3F, RAD9B, RAB3GAP1,
MECOM, MIEF2, NT5C2, SPIC, PARP14, MMP10, CAD, DESI1, NHEJ1, ABCA1, CSF2RA, CRLS1, PLXNA1, LRRC3C, GRPEL2, CCDC125, RUFY1, SLC25A45, FNTB, MPL, GFOD2, MAPKAPK3, SYMPK, AP1M2, STK33,
PRR16, EDNRA, AHNAK, LTO1, UTP11, GIMAP6, SYCP1, PPAT, CFAP119, YARS2, SLC45A4, GPR183, ABRAXAS1, NEUROD4, XAF1, LYSET, RPP25, FAAP24, BMP2, CORO6, TRMT44, RDX, RNASE11, CD3D, CLEC11A,
EIF2B1, MAP3K13, FBXO25, CEP170, PAX5, OTUD6A, SHBG, IL24, MCF2, UNKL, ZNF692, TMEM64, IL33, HJURP, ADAMTSL3, CEP128, MICB, MARCHF11, TUFM, SLX4IP, DUOX1, SLC6A20, SEMA7A, GNA12, TERF2IP,
SH3BP2, RIPOR3, HK3, HAS3, SLC26A11, UCP1, COL4A6, TCF7L1, SRSF11, FAM3B, PLAG1, MBD5, VGLL1, ZIC3, INTS6L, RNASE1, CCDC87, GRAMD2A, ADAM20, BMP5, KIF4A, PLIN5, SLC6A12, C12orf56, C4orf36,
NR1D2, CNTNAP1, MAD2L1BP, CCDC126, UBE2L6, APOC4, NID2, INCA1, NFKBIB, TAS2R4, CSRP3, NUP42, UPK2, ABCF2, VTI1A, DIAPH1, GIN1, EFCAB9, VPS4B, GPR15, RWDD4, JMY, COMTD1, SLFN12L, POU4F2,
MSC, XRCC4, CD84, PFKFB1, MFNG, GKAP1, BLOC1S4, USP25, KCTD19, TSEN15, ARSI, MON1A, PNMA3, GPAA1, GATA6, TXNL4A, OR13D1, DTL, CPM, TLL1, ATP6V0B, AIP, APC, MYO1F, MMS22L,
SLC37A4, GATA4, CXCR5, ZFHX4, SLAIN2, ALG5, OPALIN

Low expression (325):
C20orf173, TAF12, YBX1, CIMIP4, DMBT1, SLC10A1, ADAMTS18, ACMSD, OR1S1, OTOR, PHF21B, MOV10L1, LRRD1, CYP17A1, KRT84, CIMIP5, MANSC4, PGBDF, CFAP300, ARF6, ARL15, PYROXD2, BRME1, TMEM247, FILIP1,
SOCS3, INIP, THNSL2, MCM4, LY6G5B, SLC75A1, OBSCN, UCP2, BSX, CMPK1, FANCG, SPATA31G1, ABHD17C, AUNIP, LCLAT1, GALNT7, IL6R, PTS, FAM53A, ESR2, AMER3, RMND5B, TRPM1, C22orf23, NUBPL,
SLC5A9, SMIM23, DPYD, IFT70A, GABPB2, ZNF616, FXYD1, STXBP2, TARM1, DAZ2, PGAP1, KLHL15, EIF4EBP3, ADAMTS6, HSF2, PCIF1, AQR, MATN2, CDC20, BPIFA2, MAGEB1, STRC, GLTPD2, TAAR5, ZNF865,
WDR27, C10orf62, ZNF474, BPIFB1, DLGAP5, REG1A, UMOD, GRHL1, TSSK4, CCDC68, DDX3Y, AAR2, WDR86, MYH3, PON3, IRAK1BP1, PEBP4, ARPC5, GSTM1, ZCCHC9, UTP25, SIM1, L3HYPDH, P2RX2, SYT8,
CCDC185, LILRB3, BAIAP2L2, GFRAL, LRP2, AK4, P2RY1, SLFNL1, CYB5R4, CNOT6L, SLC35B3, SFT2D2, SULT1C2, ULBP1, ZNF608, PPIL1, FANK1, RAB5C, EOMES, CCDC117, MFRP, SREBF1, ELF4, LRRC55, SPMIP8,
GJA8, TGFBR2, PDIA2, CNOT8, PTPN13, XKR9, PADI1, REM1, CTXN2, NEURL2, ERI1, KIF26A, ALPK3, SLC5A8, IGSF1, SLC25A32, SAPCD2, ABHD12B, FGF16, SRBD1, HAUS1, SHMT1, ENTREP1, HOXB3, AXIN2,
TMEM114, ACSL4, POC1A, VMA22, CFAP299, MORN2, CXCR1, CPA3, MRGPRG, BLVRB, SWSAP1, CSNK1G3, ADAM19, NR2C2AP, VASN, OR9Q1, MACIR, ADAM11, METTL18, LIN9, RAB3D, ZNF14, NEXN, UGGT2, STON1,
DNAH2, ARMH1, NUCB2, ZSCAN10, ZNF879, KRT17, TTLL6, HACD4, QRFP, CCL1, EPS8L1, ARHGEF16, JPT2, HBP1, AKAP14, TMEM237, DNAJA4, SEC16A, ACER1, RIIAD1, NEURL1B, OR5AR1, NDST1, NUF2, OR4Q3,
PELI1, SH3RF3, GALC, SLC30A4, ZXDC, MTHFR, CD226, TTC38, CCDC134, EXOC7, ACTN4, SETDB2, TGM5, TECTA, ALKBH1, ACOT1, UFSP1, ABHD5, TBX6, PPIL6, AIF1, LOC100130301, F13A1, VPS4A, SERPINA5,
TMTC2, TM7SF2, SLC25A31, FGF8, MR1, ACSS3, BICC1, RFC1, KIF11, TMEM209, FSD2, KRT4, AZIN1, AKR1B10, MOCOS, GCNT1, KRT82, PKN2, LRCH2, ALPK1, FCGBP, DLGAP3, PPM1M, LARP1, FARS2,
YAP1, NDP, ACRV1, FOXG1, THEMIS, CFAP251, SLC35D2, SLC44A3, GDPD5, RHOC, E2F7, PLSCR4, GCNT3, ZBTB35, TRAM2, WIF1, PTGR1, WFDC8, UBA1, NOS2, CNOT1, HARS2, DDAH2, ELOF1, CAMK1G,
YES1, SNX31, CYP24A1, TAF9B, C19orf67, SLC22A24, BRD3, PGLYRP3, OR56A4, CFAP52, TRPC6, BAG4, MORN3, NT5DC2, CDC73, TNS4, IL6, BTK, FRRS1L, SURF4, ALS2, VPS26A, VWA5A, MYL6B, SOX18,
BCORL1, GRAP2, SHISA2, MRPS23, GALNT4, PSMD8, ARHGAP25, IZUMO1, PRDX6, GEMIN5, BYSL, COQ8B, GSX2, RNF121, EFCAB11, CCDC54, MIER2, OR4M1, FYB2, PGGT1B, FCF1, GLI1, TRHDE, PMEPA1, OSGIN1
